abnormal hyoid crest
Xenopus tropicalis, Xenbase phenotype annotations

Abnormality of hyoid crest.

Identifier: XPO:0100589
Synonyms: abnormality of hyoid crest

Genes whose perturbation gives this phenotype (1):
- pax9 (paired box 9): morpholino injection PMID:32813698
